Organism: Danio rerio
Source: FishEnrichr library Phenotype GeneRIF Predicted zscore
Set type: genes predicted for the term from their co-expression with genes already linked to it

Genes (90):
- msgn1 (mesogenin 1)
- prim1 (DNA primase subunit 1)
- hes6 (hes family bHLH transcription factor 6)
- arf5 (ADP-ribosylation factor 5)
- cdkn1ca (cyclin dependent kinase inhibitor 1Ca)
- myf5 (myogenic factor 5)
- elavl1a (ELAV like RNA binding protein 1a)
- ryk (receptor like tyrosine kinase)
- sox3 (SRY-box transcription factor 3)
- hoxb1a (homeobox B1a)
- dld (deltaD)
- gli2a (GLI family zinc finger 2a)
- crabp2b (cellular retinoic acid binding protein 2, b)
- wnt5b (wingless-type MMTV integration site family, member 5b)
- fzd7b (frizzled class receptor 7b)
- ddx39ab (DExD-box helicase 39Ab)
- tbxta (T-box transcription factor Ta)
- nucleolin (nucleolin multifunctional protein)
- nkx6-1 (NK6 homeobox 1)
- greb1 (growth regulating estrogen receptor binding 1)
- kri1 (KRI1 homolog)
- gsc (goosecoid)
- dla (deltaA)
- dvl2 (dishevelled segment polarity protein 2)
- yap1 (Yes1 associated transcriptional regulator)
- lamb1a (laminin subunit beta 1a)
- gar1 (GAR1 ribonucleoprotein)
- etv4 (ETS variant transcription factor 4)
- her7 (hairy and enhancer of split related-7)
- id1 (inhibitor of DNA binding 1, HLH protein)
- gli2b (GLI family zinc finger 2b)
- neurog1 (neurogenin 1)
- nop10 (NOP10 ribonucleoprotein homolog (yeast))
- ruvbl2 (RuvB-like AAA ATPase 2)
- rasl11b (RAS-like, family 11, member B)
- apela (apelin receptor early endogenous ligand)
- fzd7a (frizzled class receptor 7a)
- igf2bp1 (insulin like growth factor 2 mRNA binding protein 1)
- fzd8a (frizzled class receptor 8a)
- dkc1 (dyskerin pseudouridine synthase 1)
- sae1 (SUMO1 activating enzyme subunit 1)
- pcdh18b (protocadherin 18b)
- alcamb (activated leukocyte cell adhesion molecule b)
- sox11a (SRY-box transcription factor 11a)
- nrarpa (NOTCH regulated ankyrin repeat protein a)
- cdx4 (caudal type homeobox 4)
- bmp2b (bone morphogenetic protein 2b)
- lfng (LFNG O-fucosylpeptide 3-beta-N-acetylglucosaminyltransferase)
- actl6a (actin like 6A)
- snw1 (SNW domain containing 1)
- ssrp1a (structure specific recognition protein 1a)
- snai1a (snail family zinc finger 1a)
- fgf8a (fibroblast growth factor 8a)
- irx7 (iroquois homeobox 7)
- ror2 (receptor tyrosine kinase-like orphan receptor 2)
- fgf3 (fibroblast growth factor 3)
- dbx1b (developing brain homeobox 1b)
- efnb2b (ephrin B2b)
- her1 (hairy-related 1)
- vangl2 (VANGL planar cell polarity protein 2)
- ajuba (ajuba LIM protein)
- hspb1 (heat shock protein family B (small) member 1)
- pes1 (pescadillo ribosomal biogenesis factor 1)
- olig4 (oligodendrocyte transcription factor 4)
- bms1 (BMS1 ribosome biogenesis factor)
- ccnd1 (cyclin D1)
- nog1 (noggin 1)
- shhb (sonic hedgehog signaling molecule b)
- fbl (fibrillarin rRNA 2'-O-methyltransferase)
- rbmx (RNA binding motif protein X-linked)
- otx2a (orthodenticle homeobox 2a)
- sfrp1a (secreted frizzled-related protein 1a)
- sec31a (SEC31 homolog A, COPII coat complex component)
- smarca4a (SWI/SNF related BAF chromatin remodeling complex subunit ATPase 4a)
- her8a (hairy-related 8a)
- hes3 (hes family bHLH transcription factor 3)
- arf1 (ARF GTPase 1)
- etv5b (ETS variant transcription factor 5b)
- hcfc1a (host cell factor C1a)
- tp53 (tumor protein p53)
- smo (smoothened, frizzled class receptor)
- hoxd4a (homeobox D4a)
- ewsr1a (EWS RNA binding protein 1a)
- ccndx (cyclin Dx)
- gpc4 (glypican 4)
- snu13b (SNU13 homolog, small nuclear ribonucleoprotein b (U4/U6.U5))
- selenoh (selenoprotein H)
- slc43a1a (solute carrier family 43 member 1a)
- e2f7 (E2F transcription factor 7)
- dpy30 (dpy-30 histone methyltransferase complex regulatory subunit)

Gene set: foregut morphogenesis
